mesodermal-endodermal cell signaling
Mus musculus, Gene Ontology annotations

Any process that mediates the transfer of information from mesodermal cells to endodermal cells.

Identifier: GO:0003131
Synonyms: mesodermal-endodermal cell signalling
Parent terms: is a cell-cell signaling
Aspect: biological process
Evidence codes: ISO sequence orthology; ISS sequence or structural similarity

Genes annotated directly (1):
- Hmga2 (high mobility group AT-hook 2): involved in, ISS; ISO
